POU3F1 26484290 CHIPSEQ ESC MOUSE
Mus musculus (genes given as human orthologs), ChEA3, literature ChIP-seq library

Content: genes bound by the factor in one published ChIP-seq study

Putative targets (1697):
CNTN2, BSX, PDCD7, DNM3OS, EBF1, FBXW4, SLC45A4, SEMA4B, SYT14, OPN3, SLCO4A1, TLX3, WBP2, PPP3CA, MIR181C, UBXN7, SPRED2, INPPL1, CDR2, DDX28, DCSTAMP, MACROD1, MYCBP2, ZCCHC2, SPCS3,
ARMC7, VTI1A, TECTB, NOXO1, TIA1, CRYM, CCDC85A, MTBP, EBAG9, LPAR6, PDE5A, TRMU, ADGRB3, CACNA1H, REPIN1, GINS2, RNF169, RBPMS2, SEM1, SRGAP2, SH2B3, TMTC2, DMRT3, KRTAP4-1, ENTPD1,
VPS13D, SELENOK, CXXC5, CORO1B, SCHIP1, SOCS3, SGSH, INTS7, IL17RC, NTSR1, SELENOP, GLS2, PTGFRN, PTPRM, RIMBP3, MC4R, POLR3GL, DPH1, NUP54, MAP2K2, AIDA, HEATR1, PGLYRP1, ASH2L, CFAP184,
DENND1B, DCTD, COXFA4L2, SLC25A30, PIGM, MIR302B, PHLPP1, CMTM6, PBXIP1, SDHB, SLC25A23, DDX56, INTS6L, SKIL, KMT5B, ATP6V1H, MAGEB16, NPY, SACK1B, POLR3D, ZFAT, IFRD1, C14orf39, LRRC36, MFSD2A,
CBLB, ZFP37, SLCO1C1, HMGA1, TRMT13, RCE1, AHCY, CDC73, EDNRB, RNF152, CCNC, MTREX, NOBOX, POLG2, HTR5BP, CDH7, ZFC3H1, GPR161, SPAG7, BBIP1, KPNA1, OGT, EPAS1, SPR, KLHDC2,
INTS12, PRLHR, ATP6V0A1, FAM169A, JPT2, SLC35D3, ADORA1, TSHZ1, GABRB2, LEO1, CLCN3, SMNDC1, TLL1, CRY2, PNN, STRBP, RPL9, NUF2, PRKCI, IFNK, NDN, FBXO28, LARP4B, PHF19, PYGL,
MIR582, RPS6KA1, APLP2, ANKRD9, ROBO2, TRHR, PARK7, CYFIP2, ALB, SHANK2, GPA33, TRPM8, SLC36A3, RNU11, MIR92B, SH3TC2, PTRH2, RSRC1, RHBDD3, VDAC1, LTV1, SND1, PDP1, CCNT2, MRAS,
SDHAF1, GTF3C6, SLC5A7, KAT6B, TRIM45, PLIN3, GALNT1, GSE1, DIP2A, C4BPA, NPNT, SCARNA13, FAT1, MFN1, KCNQ1OT1, GPATCH2, PARD6B, UAP1, CNDP1, PAPPA2, YWHAB, ELF1, AGTPBP1, RIT2, TNNI3K,
ATP8B3, FGF1, DNAJC15, MCC, GCLM, PRSS8, CHST12, FAM3C, FOXB1, ST6GALNAC6, JAG1, LIN7A, SMCHD1, MRPL15, DSEL, CPEB4, FCHO2, PABIR2, RANBP9, PCDH8, ASAP2, TRIM60, SNORA41, PLEKHA6, RORA,
TM2D1, LIFR, FNBP1, SPSB4, NINL, LIN28A, OGDHL, BTBD1, OLFM1, SLC25A51, CDCA2, SOWAHB, CACNG5, SNTN, CCR9, HACD1, KIFAP3, IGSF21, ITM2B, UGCG, CTBP1, SALL1, USP10, ZFAND1, TMEFF1,
SLC27A1, ARHGEF18, DEPDC7, PRKAG2, AP3D1, FGFR1, CRLS1, PPP1R15B, RPL3, SNX24, DCBLD2, ZBBX, TMPRSS12, HIC2, IL3RA, SPRY2, MNAT1, CEBPA, PMP22, CD84, LMO4, EYA2, RHOBTB3, COP1, SMG7,
LRFN3, CABLES1, ACOT4, ENHO, RRP15, CD276, ANK2, CCDC83, MRPL45, GREB1L, KDM3B, ERG, UFC1, ACADS, STMN1, JAG2, F3, STRIP1, NAB1, ARID1A, SNORD8, SCGN, IFT56, NCKAP5, JUP,
ABTB1, RTKN, ADAM29, CNTNAP4, AP3B1, ZDHHC14, ENGASE, TXNDC8, TBCK, GPR26, EOMES, EPN2, RAB33B, RGS2, GM2A, UCK2, EFCAB10, PAK5, ESAM, SPSB2, ARID3A, TMPRSS2, BCL11B, SRSF11, MYBL1,
CHTF8, SPATA13, NR3C1, POGK, ENOX1, TSEN15, GORAB, WIPF2, LCORL, ARHGAP18, SLC16A13, NFATC4, BPTF, PCSK1, PCBP2, MSH5, ZFHX3, MAPK6, DDX24, DLX6, GPR37L1, CLTC, NFAT5, PLAT, SPC25,
EFNA5, B3GALNT1, FYTTD1, SDCBP, KLF7, MAPT, TMEM41B, CDK14, TMEM185B, NAPB, CLU, ROCK1, CDH11, DHX9, TATDN3, NUDT1, SEMA6A, XYLB, GNAQ, AHI1, EFHD2, PVR, CDH4, ABT1, ARCN1,
POMP, CADM3, SF3A3, CIDEB, DRG2, POU2F1, B9D1, TFEB, CNOT1, H2BC12, TCF4, ELF3, GK2, BSDC1, USPL1, FIBIN, TRIM16, JARID2, MGAT4A, KAT8, WWOX, SUFU, ZFP69, ARMC5, ATP5F1B,
SLC26A9, FBXW7, CCL17, KLHL2, GNE, MRPS31, COG3, WNT2B, ING2, CR1L, PDE1A, RANBP6, OSBPL9, ABCE1, RBM33, PLA2G4A, AARSD1, SLC26A6, IGFBP4, RPL13A, PDP2, ANAPC16, ZSWIM4, DIPK1C, EDARADD,
PAFAH1B2, LTBP3, ARHGAP29, GUCY1A2, MMRN1, SLC35F2, ESF1, GLB1L, NUP58, AVPI1, ARHGAP30, MIR340, NUFIP1, ARHGEF12, MTMR11, GNAI2, TECR, CYP24A1, MAPK4, BMP8A, RIN1, ARL5B, GOLGB1, SMARCA2, KCTD19,
COL19A1, HGD, LAMC1, NRP1, SPRY4, EPN1, TEF, ACBD5, FCER1G, COLEC10, MIR511, USH2A, PRNP, NR4A3, LHFPL6, SCCPDH, IMPG1, REEP4, TSN, GPX8, IFT57, RPL27, ARPC3, BAG3, RHOA,
MRPS28, FLRT1, AP4E1, RPE, OPALIN, POLR3E, COX5B, NDUFB9, CLEC4F, NAXE, RIC8B, ATP6V0E1, MYO3B, DCAKD, MTF2, PRTG, RARG, ZFHX4, ESPN, AJUBA, RLF, NFE2L1, PCNX1, GRM8, ITGB8,
MASP1, MAGI3, NAA50, PKNOX2, ESR1, NOL11, LRRC17, COQ2, MIR876, IL10, SRSF7, MIR26B, EPHA4, OLFM4, GLIS2, AP3M2, CCT8L1P, DIS3L, NANS, CWC15, LAMC2, TTL, ACER1, METTL14, HEY2,
CHD7, RAD18, PTCH1, PKM, ABLIM3, CBX6, SLC44A1, DBI, KANK2, PGM1, RABIF, BLCAP, TRARG1, PLRG1, PGBD1, CARNS1, TMEM100, CCDC97, RTKN2, HAAO, HDDC3, NSMCE2, SRP9, WDR45B, PBK,
STMN2, PDE2A, KMT2B, RELB, ACSM4, IARS1, LRRN1, TRAF7, NAT10, SOBP, NOTO, AP2A2, TCOF1, GATB, GABRB3, GLUL, IL22RA2, PTH1R, CCDC8, ERC2, ARHGAP26, TLE4, DHX30, DNAJA1, RNF220,
IGF1R, ABI1, CAPZB, VAMP1, NDFIP1, ADRA2A, CRHR1, MIX23, RPS14, SH2B2, SECISBP2L, RAB1A, CPSF7, SACK1H, ADGRL3, ATP5F1C, MTARC2, MIR30E, H4C3, MTA2, FRMD4A, UNC50, GIPC3, COL15A1, CFTR,
ST8SIA4, DPY19L4, WWTR1, JOSD1, KDM5A, LSM14A, GRIK3, GNAI3, SRL, PACC1, NAP1L5, UBAC1, GPAM, MEPCE, MET, HNRNPM, LAMA5, BTBD19, CNIH3, TTC1, KLHL21, LEFTY2, SLC22A8, MRPL38, KIF2C,
DGCR6, NAGS, ADRA1D, RABEP2, NPL, RSBN1, CACNG3, GLMN, QPRT, ISM1, RSPH1, KPTN, HNRNPH1, SMAD5, TBC1D31, ZBTB38, CALM3, SIRT4, EML5, POU3F2, ELFN1, CES4A, MIB2, CREBL2, MEX3B,
MIR99B, DSTN, HMGXB4, MEF2D, KDM6B, NOC3L, MMAA, TSPAN7, PTMA, ARIH1, MIR504, CDKN2B, CNTN6, BCAS1, CTTNBP2NL, PAX5, CRIP2, ARL4D, ORC6, EVX2, SIX1, MMP27, FBXL20, ARHGAP27, NPM1,
ENPP7, FKBP3, ADAMTS8, IGDCC4, DNAJC19, ZSCAN2, PTBP3, STAMBP, MFSD11, PITX2, RHOF, DOCK5, C1QTNF7, SP2, CENPV, POGLUT3, DPP10, ARRDC3, PLEKHA5, PLAA, NLRP14, RPL38, TMEM101, NBR1, DENND3,
BIRC2, FAT4, CSN1S2BP, ZC2HC1C, ANGPTL6, NEGR1, UBE3C, ADO, WTAP, LARS1, RGS5, TUBGCP3, CTBS, SLC25A32, B4GALNT4, TTC9B, ARNT, POC5, MYF6, CHPF, RABAC1, RXRG, OLFM2, SIAE, CAPN8,
POLR2J, CENPB, NOS1AP, SLC12A9, PGAP1, IFIH1, ITGAV, CUL4B, BASP1, ARRDC4, ATP13A3, NIPBL, TAAR3P, STK38, ADD3, SLC25A40, NUB1, TMPO, KDM3A, PXN, PCDH17, RBM38, KDSR, PRRC1, RAP1B,
ENAH, HIGD2A, RNF7, CRYBG1, KMT2E, FOSB, OTC, ZC3H12C, DLEU7, ZCCHC9, IER5, BAIAP2, ANK3, FIBP, ANKRD44, GTF3C3, GALNT3, CD44, POU3F4, GTF2H2, MIR875, CDC14B, CAPZA2, WDR31, HYCC1,
JAZF1, RNF11, NUCKS1, QRSL1, DDX46, VPS26C, STX16, GNG2, SCYL3, HIF1AN, DNAJC7, CYP11A1, PLAU, SV2A, SHD, PTPRD, GLT8D1, AQP8, NPAS4, HSD17B12, TRIM27, PPARGC1A, PIAS2, NR2F1, NEUROD1,
COX6A2, CNNM3, DTX1, HDAC7, NUDT6, FOS, GLI2, LYRM4, GABARAPL2, CNTN1, HDGFL1, PHF12, MBNL2, TOGARAM1, RPS15, CBLN4, SOX2, TRHDE, RND2, DPYD, RINT1, MXI1, DESI2, KIT, KIF16B,
PEF1, CC2D2A, EGFLAM, PPP2R2A, BRIP1, LPGAT1, PBX3, ADAMDEC1, TCEA2, GPR68, VANGL1, DUSP12, CLEC11A, AGK, RFC2, PRICKLE2, NEK7, ZSCAN21, FUT9, DAB1, TYW2, RNFT1, SPATA9, DLL1, ZC3H7A,
POSTN, RAB11FIP1, INTU, ADAM28, NVL, DOK5, SKP1, MEIS2, RBM15, CYP11B1, BBS2, SRRT, KIF13B, CHN1, ATP5MC3, APBB2, YIPF2, IGFBPL1, MIR205, EXT1, FRAS1, AGMO, TWIST1, CLDN12, SNRPD3,
FOXP2, ELK4, HMX3, SLC35F4, UCK1, TNNI1, LRRTM2, DDX10, ARL16, RAVER1, KCNIP1, ZFPM2, DUSP7, HEMK1, BAHCC1, NEAT1, ARHGAP12, P2RX4, NSMCE4A, CAPRIN2, TENM4, RBM25, TSPAN8, CD63, HRH1,
NMNAT2, KDM1A, SP4, SNN, APOLD1, IQSEC1, NAA20, NR2C1, HACL2, PHF21B, TSC1, ITGAL, PLXNC1, WNK1, OTOS, JPH2, MRPS10, MIR592, LHX4, ALG10B, ATP23, MARS2, TACR2, KCTD4, CCDC122,
TMEM63A, PDE8A, ATP6V1D, GHR, CHD8, SERTAD4, ELAVL4, PCDH9, ENPP4, LSM6, CCDC148, LIMD1, PSMD14, PBX1, SAMHD1, ZC3H14, HS3ST3B1, PCSK5, H4C4, ETV5, RAI1, LRRC42, CKMT1A, NOL6, PRRX1,
ACOT7, CTDSPL, HIVEP2, RIBC2, OGN, MIR9-2, ZBTB2, ADGRL1, UPK2, MTRF1L, RBM34, RNF31, SNPH, CTCF, BARHL2, KAZALD1, SNRPE, CBLN3, NPC1, COQ3, SOWAHA, SH3BP5, ASB4, NKX2-1, SLC22A12,
DLAT, FUT8, WDR64, CDH1, TOX3, PHLDB3, TROAP, RGS7, DUSP14, NELFB, SSH3, PWWP2A, LIMS1, DMAP1, TRAPPC9, CPVL, UBL3, HIPK1, NUP85, REEP3, DDX54, LYSMD4, DPF1, PAK1IP1, RAB19,
VSTM2L, SESN1, TRIM58, IRF2BP2, ZDBF2, CALM2, PITPNM3, RPL22L1, SFMBT2, AKT3, B3GALT2, LAG3, LMX1B, CHGB, SLC23A1, FLRT2, PTGS2, REPS1, LRRC8D, KLF1, GATM, PEX5, LIMK1, DAP3, RPN1,
VPS13A, RIPPLY3, CNDP2, SALL3, TTC32, DSC1, XKR5, HSP90AB1, ATP2A2, EPHB3, CDH5, NHSL1, DYNC2I2, SMARCD2, NR1D1, NAB2, RNASE12, PSMA7, ZC3H15, CCN1, ILF2, TMEM37, THEMIS, FMN2, KRT73,
PLEKHB1, RAB3GAP2, SMYD3, STARD10, CYB5R2, BIRC6, SEC24D, YEATS2, MAPKAPK5, SAP25, GPR151, AHCTF1, P2RY1, SLITRK5, ACSL6, PLCB1, DCST1, SDCCAG8, CALCOCO1, SEC24A, PTP4A2, CDS2, WDSUB1, EGR3, KLHL1,
GRM2, SRRM3, AACS, XPR1, DDX6, EEF1AKMT1, SLC25A37, MIR24-2, GPR171, SLC3A2, ABCA3, SEPHS1, RFC5, PUM2, FGFR2, DDX50, IYD, ID2, PSMB2, OC90, H4C16, DNAAF11, CDK2AP1, PPP1R9B, SHISA4,
GNRH1, TENM2, ELAVL2, FRZB, SOS1, FBXO32, RACK1, KRTAP4-16, HYDIN, CAMK2G, MANEAL, AICDA, CTSO, UBE2K, DUSP6, CTDSP1, NELL2, RAB11A, NUDT16L1, HTR2A, F5, FEM1B, GAD2, SETD7, PRDM11,
RPL34, WWC2, EIF1AD, PTK7, ZFP64, TSPAN18, SP9, CADPS, ZRANB1, NUDT18, EPYC, CHCHD5, MPPED2, DNM3, TRIM55, NOTCH3, LPIN2, RPGRIP1L, EFNA1, FCAMR, ANG, TRIM8, SHOX2, NEDD4, CHMP2B,
IL15, HDAC9, GTF2F2, ERAP1, SYT5, RFX7, TIGD2, MOGAT2, KRR1, UTRN, TRPV2, ETFDH, LIMA1, NMU, KBTBD3, THRB, SPATA17, STAC, IER2, CELSR3, DUT, EPHA7, LRRC25, PYGO2, POLD4,
ALDH1B1, ZBTB45, HNRNPF, PSMD11, DNAJA2, PCDH10, TNRC18, SLC30A4, SYNJ1, HEXIM2, LARGE1, PEX7, NEO1, MSL3B, KCNQ4, CHMP7, TTC29, RNASEL, IRF4, POC1B, PRPS1L1, FZR1, RAC1, NDFIP2, NRXN1,
PLCE1, ERCC2, KCNJ16, ARPC5, KCNMB4, CMBL, ERI3, TJP3, TRAM1L1, PHACTR4, DAAM1, TMEM107, MPRIP, RNF145, MAK16, HOXB4, DDI1, H3-3A, THEM4, ZC2HC1A, RALGPS2, CDH9, GATA4, PAM, PPIP5K2,
GNG7, VSIG8, INHBB, CFL2, OSMR, FMOD, PIN1, RRS1, ICOS, LRRC57, CLCNKA, DNAJC24, LENG8, BCAR3, PIK3C2G, KCNC3, NGDN, CPA3, JPH4, KBTBD2, EGR1, SV2C, MRTFB, CAPNS2, NDUFA3,
BEND3, SLC25A12, DHRSX, SON, KLHL15, ILKAP, TMCC3, MSI1, MARCO, GRIP1, PSMD1, RTN3, PELI1, GSTT2, ZCCHC3, PPM1F, CDKN1C, MUC20, SYT4, CDK12, ACVR2A, SMAD6, MSH4, CSRP2, SURF6,
PTPRJ, LOXL2, BCL9L, RALYL, FBXO25, MIPEP, AGBL5, CLSTN1, IL31RA, RTN4IP1, RABEP1, CRH, SURF4, NPM2, COCH, NDUFS2, CFC1, RAD23B, PABIR1, GRN, ACSBG2, DDX21, VGLL4, DRC3, MSTO1,
QSOX2, ABCG8, LONP1, ADAMTSL5, ZFP3, ASPH, UBASH3A, TOR1B, CEP97, G3BP2, LPIN1, NDUFS8, MYNN, TSFM, SPHK2, HSP90AA1, TSKU, KCNT2, KLF14, ERICH1, KCTD9, ZBTB7B, DCP1A, GPR137, RRAS,
TOP2B, WNT10A, MPZL1, PHC1, SIX4, MOK, SNX12, TDRD6, VTA1, SUV39H2, CHD2, MGAT4C, POU6F1, POLR2A, LACTB, ETV6, TLN1, TRAF3, PKP2, SEMA6B, ST3GAL2, KIF5B, RNF2, TUSC3, MRPL3,
GRAMD1B, PDC, GRIK1, FAM163B, KIF24, OTUD4, CRLF2, WASL, TMEM184C, SLC19A2, PLAC8, POLG, ISG20, IMMP1L, CCDC121, COX18, MIR137, NFE2L2, GLO1, UCKL1, DENND2B, STMN4, ITGB1, PURB, DKK3,
NSFL1C, ARPC5L, MAP3K9, CITED2, SCUBE3, SAMSN1, IKBIP, JAM3, SMARCAL1, KDM4D, FGF7, MLF1, WAC, MYEF2, SNX6, MIR326, TCF3, ARHGEF1, UNC5C, CAPN11, TBCA, ANO4, ENO4, TOP3B, INSYN2B,
SPG11, KCTD12, PCYOX1L, CDHR2, TNIP1, IFNA4, CCDC124, SACK1C, PNOC, TSPAN9, SUGT1, DNPEP, DAZAP2, ACAD10, LDB1, ISLR2, NXN, EML1, NFIA, KRTAP5-1, SGCZ, ANKRD37, IRGM, PARP1, AIG1,
MCU, MED4, FBLN5, TBL1XR1, MYC, TJP1, GNB1L, ATXN7L3, MIR190A, ABCA6, DPYSL2, ANAPC11, UBE2D1, LMNA, RARRES1, CDC42SE2, ISCA2, CCN6, TCF21, SNTB2, PARVA, TACO1, MIR760, CHAF1A, RNF5,
ZIC1, DVL2, ACACB, PRIM2, TTN, SLC7A5, COL11A1, ESCO1, CYRIA, TRAPPC3, KNDC1, STRN, AMER2, HHAT, PPP2R5A, AP4S1, SLC39A13, STX18, UBE2F, DHX33, SIX6, TCAM1P, ZC3H18, ZFP62, GRIA2,
NAV3, ZMYM4, OSBPL1A, LATS2, ASIC1, TOX, BRD4, MRPL37, PAXIP1, AMMECR1L, PCIF1, TOR1AIP2, MRPS14, CCDC13, NRCAM, CITED1, H3-3B, ECH1, TRIP4, STX17, PHF3, CDK17, TPT1, AMD1P2, BTG1,
RAB3C, WBP4, CDKL4, H2BP2, RASGEF1B, DHODH, KCTD16, PLXDC1, STK11, SPRED1, DACH1, G6PC2, A2M, EAPP, SLC4A9, KRAS, GLS, MAZ, CDH3, DPT, EIF4EBP1, BPGM, CHMP4B, ATP6V1E1, BAZ2A,
GCAT, PREP, EPHA3, RPS19BP1, PDCD5, RBM14, LIPG, UBR2, SLC25A1, XYLT2, FZD5, PTPRK, PTOV1, MAEL, PCDHGC5, PRKAR2A, UST, PTPRS, NR5A2, FBXL3, CLASP1, POPDC1, ACO1, PDZRN4, RADIL,
SQLE, CHIT1, CD244, RDH14, TCF7L1, RCOR3, ANKRD33, RILPL2, C1QL2, PNPLA8, POU5F2, KHSRP, ATG16L2, CABP1, SSTR1, TNFSF4, EBF2, KBTBD12, CHD5, CHRNA1, JADE1, UTP3, SORD, SIPA1L3, NDUFAF1,
NME7, KAT2A, AP2B1, ZHX1, CNOT12, DMTN, KLF12, SMC2, CD247, TUBA1A, XKR7, IGF2BP1, FGD1, SEC16A, VIM, TET1, ADAR, NOSIP, SETD5, GNB2, CYB5B, DPYSL3, ACTN1, BOK, LMTK2,
BFSP2, IL12B, KLF9, MDK, SLC8A2, TRIM71, OLFML3, KYNU, CCDC66, PIK3R6, SEMA4C, FZD8, PATL1, TRIM67, LIM2, AKAP9, ATP5MG, ELL, NUP93, PDXDC1, POU3F1, LONRF2, PARP11, MIR128-1, CORO1A,
NDUFS7, KCNK9, ASNSD1, CACNG2, POGZ, MTMR9, NDUFS1, PARP16, MIR143, MIR370, PLAG1, ELF2, ATF3, LRCH1, AMBRA1, KMO, PTPRZ1, SUPT3H, CNST, RILPL1, CRB2, FBXO47, KIAA1217, GFRAL, COQ4,
SRSF3, MLANA, RAB4B, ETNK2, SLC17A9, INPP4B, MCOLN1, PRDX6, MIR135B, GLCE, ABCC10, NCAN, BRINP3, PRMT5, CBR4, DENND4C, E2F1, DHCR7, MACF1, SOX21, PPP1R14B, DCAF5, DACT1, GNA14, ME1,
GGA1, CCDC73, TLE3, MLLT11, MEGF8, RBM28, GGNBP2, EMILIN1, RGMB, CSRNP1, SORT1, RNF157, UNC119, ACTR3, RFFL, COLGALT2, GAB1, ALK, TRRAP, ESYT1, PDSS2, TBX2
